Transcription factor: Tead2 (TEA domain family member 2)
Species: Mus musculus
Database: DoRothEA
Confidence scale: A (highest, curated) to E (lowest, predicted from motifs or co-expression)

Confidence C, positive mode of regulation (29):
- Ajuba (ajuba LIM protein)
- Asap3 (ArfGAP with SH3 domain, ankyrin repeat and PH domain 3)
- Atp6v1a (ATPase, H+ transporting, lysosomal V1 subunit A)
- Atp8b2 (ATPase, class I, type 8B, member 2)
- Ccnd2 (cyclin D2)
- Cfi (complement component factor i)
- Ctdsp2 (CTD small phosphatase 2)
- Cybrd1 (cytochrome b reductase 1)
- Dlgap4 (DLG associated protein 4)
- Dnajb5 (DnaJ heat shock protein family (Hsp40) member B5)
- Dtnbp1 (dystrobrevin binding protein 1)
- Fam89a (family with sequence similarity 89, member A)
- Galnt2 (polypeptide N-acetylgalactosaminyltransferase 2)
- Galnt2l
- Jmjd1c (jumonji domain containing 1C)
- Lamb2 (laminin, beta 2)
- Lsm10 (U7 snRNP-specific Sm-like protein LSM10)
- Map1s (microtubule-associated protein 1S)
- Mpz (myelin protein zero)
- Plekha4 (pleckstrin homology domain containing A4)
- Rhbdf1 (rhomboid 5 homolog 1)
- Rin3 (Ras and Rab interactor 3)
- Snrpc (U1 small nuclear ribonucleoprotein C)
- Speg (SPEG complex locus)
- St3gal2 (ST3 beta-galactoside alpha-2,3-sialyltransferase 2)
- Tbc1d25 (TBC1 domain family, member 25)
- Traf4 (TNF receptor associated factor 4)
- Trip6 (thyroid hormone receptor interactor 6)
- Vps37b (vacuolar protein sorting 37B)
